Disease: Lead Poisoning
Species: Homo sapiens
Database: Comparative Toxicogenomics Database
Identifier: MESH:D007855

Marker or mechanism genes (7):
- MT4 (metallothionein 4): PMID 19921116
- XPO5 (exportin 5): PMID 28042866
- HFE (homeostatic iron regulator): PMID 20659343
- MMP9 (matrix metallopeptidase 9): PMID 16700817
- VDR (vitamin D receptor): PMID 20692022, 23433214
- ALAD (aminolevulinate dehydratase): PMID 21396434, 23792432, 24631795
- XRCC3 (X-ray repair cross complementing 3): PMID 23803535
